Organism: Homo sapiens
Source: Probes & Drugs

Targets (9):
- ALDH1A1 (aldehyde dehydrogenase 1 family member A1): biochemical pActivity 4.95
- FFP: biochemical pActivity 4.4
- FTL (ferritin light chain): biochemical pActivity 4.25
- HPGD (15-hydroxyprostaglandin dehydrogenase): biochemical pActivity 4.6
- HSD17B10 (hydroxysteroid 17-beta dehydrogenase 10): biochemical pActivity 4.9
- RAB9A (RAB9A, member RAS oncogene family): biochemical pActivity 5.4
- RORC (RAR related orphan receptor C): biochemical pActivity 5.55
- SMN1 (survival of motor neuron 1, telomeric): biochemical pActivity 5.0
- TP53 (tumor protein p53): biochemical pActivity 4.75

Compound: WAY-297402
